Relations of Homo sapiens CIR1 in curated interaction databases, through Pathway Commons

CIR1 interacts with A2M (BioGRID) [PMID 33961781]; AGO3 (IntAct/BioGRID) [PMID 26496610]; AGT (BioGRID) [PMID 33961781]; ALB (BioGRID) [PMID 33961781]; APOA1 (BioGRID) [PMID 33961781]; APOA2 (BioGRID) [PMID 33961781]; APOB (BioGRID) [PMID 33961781]; ARGLU1 (IntAct) [PMID 30698747]; ATG16L1 (BioGRID) [PMID 30196744]; BTBD1 (IntAct/BioGRID) [PMID 28514442, 33961781]; C3 (BioGRID) [PMID 33961781]; CALM1 (BioGRID) [PMID 33961781]; CALM2 (BioGRID) [PMID 33961781]; CALM3 (BioGRID) [PMID 33961781]; CCDC33 (BioGRID) [PMID 32296183]; CCNF (BioGRID) [PMID 36114006]; CCNYL1 (IntAct/BioGRID) [PMID 28514442, 33961781]; CDCA3 (IntAct/BioGRID) [PMID 28514442, 33961781]; CEP76 (IntAct/BioGRID) [PMID 25416956]; CHMP4B (BioGRID) [PMID 31586073]; CP (BioGRID) [PMID 33961781]; CTNNA2 (IntAct/BioGRID) [PMID 28514442]; DCAF10 (IntAct/BioGRID) [PMID 28514442, 33961781]; DPPA4 (IntAct/BioGRID) [PMID 32296183]; ECT2 (BioGRID) [PMID 31586073].
CIR1 interacts with EPHA2 (IntAct/BioGRID) [PMID 28514442]; FANCI (IntAct/BioGRID) [PMID 26496610]; FGA (BioGRID) [PMID 33961781]; FGB (BioGRID) [PMID 33961781]; FGG (BioGRID) [PMID 33961781]; FXR1 (IntAct/BioGRID) [PMID 21653829]; GCA (IntAct/BioGRID) [PMID 28514442]; H2BC18 (IntAct/BioGRID) [PMID 30021884]; HDAC1 (IntAct) [PMID 9874765]; HDAC2 (IntAct/HPRD) [PMID 9874765, 10644367, 12223465]; HNF4A (BIND) [PMID 14988562]; HOXA1 (IntAct/BioGRID) [PMID 21653829]; HPX (BioGRID) [PMID 33961781]; HTRA4 (IntAct/BioGRID) [PMID 31470122]; IGHM (BioGRID) [PMID 33961781]; IGLC2 (BioGRID) [PMID 33961781]; IGLL5 (BioGRID) [PMID 33961781]; LATS1 (BioGRID) [PMID 35941108]; MAPKAPK2 (BioGRID) [PMID 33961781]; MAX (BIND) [PMID 12808131]; MB21D2 (IntAct/BioGRID) [PMID 32296183]; MYC (BIND) [PMID 12808131]; NBR1 (BioGRID) [PMID 33545068]; NCOR2 (BioGRID/HPRD) [PMID 11509665]; NEK6 (BioGRID) [PMID 20873783].
CIR1 interacts with OGT (BioGRID) [PMID 32994395]; ONECUT1 (BIND) [PMID 14988562]; ORM1 (BioGRID) [PMID 33961781]; PPIA (BioGRID) [PMID 33961781]; PPP2R5A (BioGRID) [PMID 33961781]; PPP2R5B (BioGRID) [PMID 33961781]; PPP2R5C (BioGRID) [PMID 33961781]; PPP2R5D (BioGRID) [PMID 33961781]; PRR5 (BioGRID) [PMID 33961781]; PSMD10 (BioGRID) [PMID 33961781]; RBM12 (IntAct/BioGRID) [PMID 28514442]; RBPJ (IntAct/BioGRID/HPRD) [PMID 9874765]; RNF113A (BioGRID) [PMID 35819319]; RP9 (BioGRID) [PMID 15652350, 33961781]; SAP30 (BIND/IntAct/BioGRID/HPRD) [PMID 9874765, 11000236, 12223465]; SERPINA1 (BioGRID) [PMID 33961781]; SERPINA3 (BioGRID) [PMID 33961781]; SERPING1 (BioGRID) [PMID 33961781]; SLC16A11 (IntAct) [PMID 28666119]; SNW1 (BioGRID/HPRD) [PMID 10644367]; SRSF1 (IntAct/BioGRID) [PMID 15652350]; SRSF2 (IntAct/BioGRID/HPRD) [PMID 15652350]; TCEA1 (HPRD) [PMID 11591653]; TF (BioGRID) [PMID 33961781]; TOLLIP (BioGRID) [PMID 33545068].
CIR1 interacts with TTR (BioGRID) [PMID 33961781]; U2AF1 (IntAct/BioGRID) [PMID 15652350]; UBR3 (IntAct/BioGRID) [PMID 28514442, 33961781]; ZRANB1 (BioGRID) [PMID 35944360].